Relations of Homo sapiens ILRUN in curated interaction databases, through Pathway Commons

ILRUN interacts with APP (BioGRID) [PMID 21832049]; BAG2 (BioGRID) [PMID 33961781]; ELAVL1 (BioGRID) [PMID 19322201]; FBXO25 (BioGRID) [PMID 23940030]; HNRNPH1 (BioGRID) [PMID 26760575]; HSPA1A (BioGRID) [PMID 33961781]; HSPA1B (BioGRID) [PMID 33961781]; HSPA7 (BioGRID) [PMID 33961781]; HSPA8 (IntAct/BioGRID) [PMID 28514442, 33961781]; HSPBP1 (IntAct/BioGRID) [PMID 28514442]; MAP3K1 (BioGRID) [PMID 25260751]; MCOLN1 (BioGRID) [PMID 35271311]; PPARA (BioGRID) [PMID 32912065]; PPARG (BioGRID) [PMID 32912065]; RPSA (BioGRID) [PMID 21988832]; SMURF1 (BioGRID) [PMID 20804422]; STK26 (BioGRID) [PMID 35271311]; TRIM25 (BioGRID) [PMID 29117863]; UBA1 (IntAct) [PMID 25260751]; UBC (BioGRID) [PMID 32912065]; UBE2N (IntAct) [PMID 25260751]; UBE2V1 (IntAct) [PMID 25260751]; XPO1 (BioGRID) [PMID 26673895].